theca cell
Danio rerio, ZFIN single-gene phenotypes, by affected structure or process

A flattened stroma cell forming a sheath or theca outside the basal lamina lining the mature ovarian follicle. Thecal interstitial or stromal cells are steroidogenic, and produce primarily androgens which serve as precursors of estrogens in the granulosa cells.

Identifier: ZFA:0009229
Synonyms: theca cells
Parent terms: is a stromal cell; is a androgen secreting cell
Aspect: zebrafish anatomy

Genes whose perturbation gives this phenotype (2):
- amh (anti-Mullerian hormone): (decreased amount) amh<b1375/b1375> (AB) ZDB-PUB-190811-4
- sox3 (SRY-box transcription factor 3): (apoptotic process increased occurrence) sox3<whu101/whu101> ZDB-PUB-181228-6; (apoptotic process increased occurrence) sox3<whu102/whu102> ZDB-PUB-181228-6
